Phenotype: majority die during immature adult stage
Species: Drosophila melanogaster
Database: FlyBase phenotype annotations (phenotypic class, or the anatomical structure affected)
Description: A phenotype of a population that is the death of the majority of animals in that population as immature adults (after eclosion but before the end of adult stage A3 (FBdv:00006012)).
Identifier: FBcv:0002050
Parent terms: is a some die during immature adult stage
Aspect: phenotypic class

Genes whose perturbation gives this phenotype (1):
- CPT2 (Carnitine palmitoyltransferase 2): Cpt2<δ3> PMID:25588812
